# regulation of endothelial cell migration

Organism: Homo sapiens
Source: Harmonizome dataset GO Biological Process Annotations 2025
Set type: biological process
Association: gene-biological process associations from curated gene annotations
Measurement: association by literature curation

Any process that modulates the rate, frequency, or extent of the orderly movement of an endothelial cell into the extracellular matrix to form an endothelium. (Gene Ontology, GO_0010594)

Genes (89):
AAMP, ABL1, ACVRL1, ADAMTS9, ADGRB1, AGXT, AKT1, ANGPT1, ANGPT4, ANXA3, APOE, APOH, ATOH8, BCAR1, BCAS3, BMP10, BMPER, BSG, CALR, CEACAM1, CLSTN1, CRIPTO3, DAB2IP, DCN, DLL4,
DNAJA4, EDN1, EGF, EMC10, EMP2, EPHA2, ETS1, FGF1, FGF13, FLT4, FOXC2, FOXP1, FUT1, GATA3, GDF2, GFUS, GLUL, GNPDA1, GPLD1, GRN, ITGB1BP1, ITGB3, KDR, KRIT1, NF1,
NR2F2, NRP1, NRP2, PDCD6, PIK3CB, PIK3CG, PLPP3, PRCP, PRKCA, PRKD1, PRKD2, PROX1, PTK2, PTK2B, PTN, PTPRM, RHOB, RHOJ, RIN2, RNASE1, ROCK2, RRAS, SASH1, SCARB1, SH3BP1,
SLIT2, SMOC2, SP100, SPARC, STC1, SVBP, SYNJ2BP, TEK, THBS1, TMEM201, VEGFA, WNT5A, ZC3H12A, ZNF580

Link: http://amigo.geneontology.org/amigo/term/GO:0010594
